# EPI-1728-1 (MAP2K3)

Organism: Homo sapiens
Source: Harmonizome dataset NURSA Protein Complexes
Set type: protein complex
Association: protein-protein complex associations by identification of protein in complex recovered using IP-MS
Measurement: protein complex by immuno-precipitation followed by mass spectrometry

Genes (28):
- UBQLN1 (ubiquilin 1)
- FHL3 (four and a half LIM domains 3)
- HSPA8 (heat shock protein family A (Hsp70) member 8)
- VIM (vimentin)
- DKC1 (dyskerin pseudouridine synthase 1)
- TUBB4B (tubulin beta 4B class IVb)
- HSPA2 (heat shock protein family A (Hsp70) member 2)
- LMNA (lamin A/C)
- TCOF1 (treacle ribosome biogenesis factor 1)
- IPO11 (importin 11)
- TUBA1C (tubulin alpha 1c)
- TUBB6 (tubulin beta 6 class V)
- IGF2BP2 (insulin like growth factor 2 mRNA binding protein 2)
- FLG (filaggrin)
- TUBB (tubulin beta class I)
- HSPA1B (heat shock protein family A (Hsp70) member 1B)
- UBQLN4 (ubiquilin 4)
- PDHX (pyruvate dehydrogenase complex component X)
- FLNA (filamin A)
- DLST (dihydrolipoamide S-succinyltransferase)
- HSPA6 (heat shock protein family A (Hsp70) member 6)
- TUBB2A (tubulin beta 2A class IIa)
- DCD (dermcidin)
- DARS1 (aspartyl-tRNA synthetase 1)
- HSPA5 (heat shock protein family A (Hsp70) member 5)
- TUBA3E (tubulin alpha 3e)
- GTF2I (general transcription factor IIi)
- DLAT (dihydrolipoamide S-acetyltransferase)
